# STAT5B (signal transducer and activator of transcription 5B)

Organism: Homo sapiens
Source: ChIP-Atlas target genes
Method: ChIP-seq peaks within 1 kb of the transcription start site, averaged over public experiments; at most 1,000 genes are listed

Genes ranked by mean peak score (1000):
MAPKAPK3, CISH, BCL6, SOCS2, LTA, CFLAR, DDX23, SLFN12L, TPT1, FBXO6, NAA35, CGAS, NUCB1, NCF4, ENTPD4, CYBC1, NCR3, THBS4, MTX3, ANXA2R, FLOT1, UBB, CTSC, SOCS3, ARHGAP25,
NLRC5, CITED4, NUP107, IKZF4, LDLRAD4, CPVL, AIM2, POFUT3, LCP2, IRF2, BRD1, TLR6, SMPD1, PNRC1, SELENOH, PRDM1, ACAA2, STIP1, PMCH, ZSCAN23, PGAP1, ARID5B, CA6, MYO9B, HAUS8,
GPCPD1, RFC2, KLF9, UTRN, ZNF226, OSM, WIPF1, HIVEP2, SMC4, IFT80, IL18RAP, PDE4B, CARS1, GGACT, TMSB10, SLC35C1, ZBED5, ZNF101, RASGRP1, GPATCH4, EEF2K, ICOS, JOSD2, ICE2, IDH3B,
GNB2, RTP4, LTB, TMEM71, RAC2, PLSCR1, TRIM37, IRF8, ZNF302, PARP14, SLC35E2B, EGR2, PLEKHB2, CCR1, TMX3, CCDC102B, SLC26A11, SGSH, MBNL1, SLC35E2A, FLT3LG, CCND2, USP15, SEC14L1, ZNF181,
KIF2A, GTF2IRD2B, PA2G4, IFT140, CRAMP1, TMCO6, ETV7, UBALD2, MIIP, ARHGEF3, MEOX1, ANKRD44, SASS6, INTS10, TTC32, UHRF2, ZNF740, CSAD, SLC26A4, PATL2, CASP4, TMF1, EDEM2, ORAI1, SLC5A5,
BCL2L1, PIM2, DHX36, EHBP1, DLEC1, E2F3, DGKH, ANKRD13C, CABIN1, CYTH1, DARS1, SERPINB1, POLA1, SNX10, TSPAN14, LDB1, EMP1, KLRD1, IFI30, CD55, TNFRSF1B, CYSLTR2, ZC2HC1C, GSTK1, ACYP1,
TREML2, HAPLN3, ZNF45, NCOA7, MYL12A, CDKAL1, GTF2IRD2, PTPN2, PAXBP1, IL7R, CREBRF, SPTLC1, C1RL, UNC79, BTBD7, HSPE1-MOB4, HSPE1, HSPD1, CRADD, RNF145, SLC25A44, GNG2, AKAP13, HELB, SLC30A6,
KDSR, PYGM, LMAN1, TXN, AFG2A, NUDT6, NRDC, RBCK1, TOMM22, NXT1, AP3M2, ELF2, UXS1, DEK, NOP53, TTC27, GARIN3, RPS29, NBPF15, TRIM22, NDUFAF6, ZNF592, SLC5A6, ATRAID, NOL10,
TOP1, CFAP54, PSMB8, PDE4D, TET3, IL4R, CYB5R4, TMEM123, CAPRIN2, UFD1, CDC45, LINS1, ASB7, GBP2, WWOX, ANK3, ZAR1L, BRCA2, LPP, CCNB3, TNFRSF14, ACTBL2, ELOC, SLC3A2, FOSL1,
NBN, CCR6, MTHFS, YIPF4, PLEKHA1, LRRC61, ACTR3C, TRAPPC8, SP110, RPLP1, POGLUT3, N4BP2, H4C4, SDHAF3, UBC, SCAF11, RGS16, RASSF2, ETV6, CARD8, LARP4, WDR45, CD274, GSK3A, NDFIP2,
LASP1, LNPEP, MGA, PIGV, DYNLRB1, TAF4B, ASAP1, TTC39C, ZNF473, ZC3HAV1, VRK3, HYCC1, FOXP1, TAGAP, IPO11, MTMR1, CUTA, MTRNR2L8, HOXC5, RNF19A, RFXAP, PITRM1, ACSS2, TSPAN17, PSMD3,
MYD88, FRMD4A, CA5B, TMEM59, TRAF5, NKG7, PUS3, DDX25, PFN1, CAMTA1, CASP8, SEC61G, DDX60, NRL, DCAF11, IQGAP2, TCAF2, APOL6, TBC1D1, CEP85L, PRF1, UBE2B, MAFF, CDKL3, RIPK2,
UBQLN1, ZNF546, RBM43, TSSC4, ZNF311, SCYL3, GCLM, TM2D2, ADAM9, MORC3, KRTAP21-3, RPL10L, BUD13, ARSB, TRPM2, DEF6, MAK, ICAM1, DDA1, H2BC8, H2AC8, STING1, IWS1, SRFBP1, DAXX,
RUNX1, ERO1A, RLIM, PDCD1LG2, HHLA2, MX1, NLRP6, SYNGR3, TC2N, ARHGAP11A-SCG5, ARHGAP11A, ARAP2, JADE2, RPS6KA2, IRF9, UAP1L1, MPHOSPH8, CLNS1A, MRPL3, SPINT2, ACOT7, GRAP2, RBPJ, MUC1, PDCD2,
CREM, SEC16A, C9orf163, ZNF24, TSEN2, PARP9, DTX3L, STAT1, SND1, CASP3, CAB39, TSLIG3B, NQO2, CEP162, DNAJB1, SH2B3, HEATR3, PARP15, CTDP1, ABCC1, MLKL, ZNF106, ZNF84, STX11, GNAI2,
DIDO1, BCLAF1, RTCB, DDRGK1, B3GAT3, LYPLA2, EPSTI1, DNAH7, ARID5A, MFSD8, ABHD18, GMPPB, GPR68, EBP, PRADC1, CCT7, ANKRD28, TOR1AIP1, HNRNPR, KLHL6, EMC2, RPL30, KRTAP16-1, CKLF-CMTM1, CKLF,
FKBP5, EIF5AL1, RBM7, LMNB1, HSD3B7, C11orf71, KIFAP3, ZNF878, WDR26, PHF23, STX12, VCF2, HEATR6, SKI, C4orf33, NFKBIZ, ZNF613, ZNF331, TRAPPC14, STAMBPL1, UBXN8, C15orf40, PSMB5, NAGK, GFM1,
SLC71A1, MAD1L1, TP53BP2, LGALS8, BACC1, TRPM7, NUF2, MAP3K20, SLC44A2, GPR146, CD63, REXO2, RPL28, EMB, KDM2A, BTBD1, TUBA4B, TUBA4A, PPP1R16B, ABCF3, SSH2, RIPOR2, SSBP4, MTCL3, SAMD9L,
ZNF217, TMOD3, GART, MRPL24, IL2RB, C9orf72, ZNF34, ESPL1, NMI, SETD2, MED16, SLFN11, HDAC7, SVIP, GPR171, SBNO2, GRAMD1B, TBC1D5, TAF9, RAD17, HLA-C, AK6, TFE3, PPID, C10orf62,
WDR41, ALOX5AP, IRF1, HTRA2, DDX59, MTRNR2L2, RNF168, PPP1R12C, HEMK2, SKAP1, ZNF747, IFI35, DENND4A, TAF1B, UBE2D1, MON2, FHIP1B, SLC1A5, RAB3GAP1, CCL3, ST6GAL1, HNRNPD, IFNAR2, SLC16A7, CAMK2D,
DRG1, CASS4, TIGIT, ZNF74, TBC1D22A, ADA, EIF2AK3, PPP6R2, ARL17B, ARL17A, FASLG, TRABD, INTS5, ITPK1, SLC25A11, RNF167, STK3, NFKBIA, NEDD9, SLC39A8, NUDCD1, PIK3R1, DOCK10, CDKN1A, LAPTM5,
STAT4, SARAF, RPL21, HPF1, TESC, EIF2S3, C9orf85, ABHD17B, GMDS, DHRS12, STAM2, TARS1, THEMIS, RHBDD1, P2RY8, RCAN3, LZTFL1, RBM27, MAPK7, B9D1, OAZ1, EPAS1, ZSCAN31, BHLHE40, TNFAIP8,
RTN4, MZB1, RAB23, CBLB, SDCCAG8, CEP170, RRAS2, TOMM40, ZNF197, UNC45A, RAB3A, ZNF585A, IFITM1, ATP10A, GPR55, SP4, RASGRP3, TGIF1, GIMAP2, C16orf54, SLAMF1, BBS2, GADD45B, CMPK2, RPL11,
SNX14, PCBP1, RPL37A, PPP3CB, PJA1, RUNX3, ZNF165, STAT3, INPP5K, MAN2C1, KCNA2, EIF5A2, TBC1D19, NAMPT, PTGER4, PHKG2, MAST4, CASP10, VPS33B, NOTCH2NLC, NFKB2, CTLA4, LIF, ARID3B, SH3GLB1,
NDST2, ARHGAP5, CCNL1, RPS25, ZCCHC10, PSIP1, PRKACB, SYS1, PRKCH, ETFRF1, DNAI7, CLIP1, TBC1D14, B3GALNT1, TMX4, OSBP, IFT57, SMIM33, SGO2, PHLDA1, NSD3, SLC35B3, LUC7L3, GSDMD, PTK6,
ATXN7L3, USP42, BIRC3, CYS1, NIBAN2, CHCHD3, TAP1, PSMB9, ZNF230, VPS35, IKZF2, ORC4, MBD5, UBR1, GNG10, CNOT12, FAAP20, ZNF410, SRRM1, LAMP1, BLTP3B, LOC645177, LINC02909, EMC8, COX4I1,
HSPA1B, UBASH3A, GPER1, USP33, PAH, ASCL1, KLHL36, ADAR, PRRC2C, VAMP4, MLLT10, GIMAP5, LRRC8C, GPD1L, PPIH, DNALI1, TRPS1, CMTM6, ZCWPW1, MEPCE, ARIH2, XRN2, WDFY2, INO80C, AHRR,
HAT1, BCL2, CNOT10, WDR25, WARS1, ZNRD2, KLHL2, MRPL42, HSF4, ELL, ODAPH, USF3, MYO18A, TRAF3IP3, TRIM15, BTLA, GCH1, JMJD1C, TLNRD1, RAD50, RPL5, GOLGA1, COPS7A, TRAPPC4, PAX6,
NOTCH2, PABPC1, NOTCH2NLA, LAPTM4B, HNRNPA0, PUS7L, PAGR1, IRAK4, IRF7, DMAP1, ASXL2, EIF2D, BTBD19, GLB1L3, SETMAR, CBFB, ESCO1, UQCC4, FAM167A, USP18, ARF6, LAMTOR5, ZNF140, TRAP1, SULT6B1,
CEBPZOS, NABP2, ITGAX, LUC7L2, FMC1-LUC7L2, FMC1, MPDU1, LOC100996842, RPS3A, CXCR4, NEMF, BROX, VRK1, EZH2, SLFN13, H4C16, DENND2D, WDR37, ZNF200, CXCR3, HSP90AA1, TRIP12, RPL10A, FBXO36, CRKL,
CHD8, IL10RB, FOXN2, ATP5MG, TMEM107, GDPGP1, CIB1, UBXN10, PLA2G2C, STRN3, RHEBL1, AP4S1, TNIP2, MINDY1, RNF34, SOCS1, TERF2IP, KARS1, TUT7, WASHC1, TONSL, LAYN, DGKA, LRRC58, FGGY,
ENO1, EEF1AKMT1, CCZ1, ARID3A, MR1, ZBTB44, NINJ2, LRPPRC, H4C2, SERBP1, MGAT1, CCNI, IFIT3, SS18, NICN1, MTHFD1L, CACNA1C, PDE1B, NBEAL1, NAPA, TXNL4B, RPS4Y1, DHX38, MRPL12, PBRM1,
GNL3, CSK, ARHGDIB, HNRNPF, TSKU, ZNF225, SAP30, ZNF644, GOLGB1, BATF3, TADA1, SPHK1, DBP, CCDC71L, NME1-NME2, NME1, SUSD6, ANXA6, PGK1, IPO8, CLIC1, GATD3B, GATD3, TRPT1, PPP2R5A,
NUDT22, SNAPIN, NR3C2, ZNF354A, FBXL5, SLC47A1, MTRNR2L10, JUND, HK1, SBDS, PABPC3, MYL12B, RNF115, POLR3C, LACTB, RNF31, PSME2, KLRF2, NBEAL2, GPN3, FAM216A, TBL1XR1, SYTL3, SDHAF2, CPSF7,
USP32, SLFN5, INTS3, CH25H, AGTPBP1, TPR, ODR4, DARS2, CENPL, UBQLN4, LAMTOR2, EMSY, PGRMC1, GLTP, SYNE1, FNTA, CNOT11, SYNGR4, PDSS1, RPS27, GALC, DNAJC9, LPAR6, AK4, CLU,
ELF1, BICRA, TIAM2, RPL23A, PRTFDC1, HLA-B, FOXP3, SGO1, DYRK1B, TNFSF11, PHF21B, USP54, SMG1, CASP7, ARMC5, IVNS1ABP, DMAC1, RAB29, HNRNPH1, SELPLG, RBM3, RBX1, CTU1, TIPARP, NAB1,
HSPA4L, HIPK1, BUB1, ZSCAN30, ZNF354B, CFH, IL1RAP, CEP63, ANAPC13, ING1, CLPTM1, IL17D, ATF4, ACBD4, GZMB, BATF, B4GALT4, INTS4, CMSS1, BRWD1, ARSG, ZFPL1, YARS1, S100PBP, PRPF4,
PARK7, CDCA5, CDC26, SMC6, GEN1, TMEM63A, DENND4B, HEATR1, MRPS23, FAM219B, C3orf86P, PHYKPL, INPP4A, MT2A, WASL, THBS1, PIKFYVE, MED17, CCDC97, ASXL1, IRAG2, C6orf47, DCLRE1B, AP4B1, ZNF224,
MND1, PAIP1, IL4I1, DPAGT1, VPS8, DAD1, MTF2, FAM110A, MED7, CD164, SEPTIN8, NKD1, CDKN2AIP, ACCS, WSB1, SCLY, SATB1, CCZ1B, BECN1, SLC39A10, HNRNPA2B1, PRMT3, NECAP1, ACP6, DUSP22,
USP36, KMT2E, REEP5, LSM8, GREM2, RTBDN, MGST2, AFF1, SAMD1, KSR1, MAP2K7, SLC7A1, MVB12A, BST2, PWP2, LOC102724159, SH3BP2, POLR2J3, MTIF2, DNAAF3, TOB1, RIMBP3C, RIMBP3B, PMEPA1, ARHGAP15
